transcriptional activator activity, RNA polymerase II core promoter proximal region sequence-specific binding (GO:0001077)
Drosophila melanogaster, FlyEnrichr library GO Molecular Function 2018

Set type: genes annotated to a Gene Ontology molecular function

Genes (75):
- abd-A (abdominal A)
- achi (achintya)
- Adf1 (Adh transcription factor 1)
- akirin (akirin)
- Antp (Antennapedia)
- Atf-2 (Activating transcription factor-2)
- Bap60 (Brahma associated protein 60kD)
- bs (blistered)
- btn (buttonless)
- Camta (Calmodulin-binding transcription activator)
- Cf2 (Chorion factor 2)
- CG10462 (uncharacterized protein)
- CG12769 (uncharacterized protein)
- CG14710 (uncharacterized protein)
- CG15269 (uncharacterized protein)
- CG2129 (uncharacterized protein)
- CG4374 (uncharacterized protein)
- CG6689 (uncharacterized protein)
- CG7786 (uncharacterized protein)
- CHES-1-like (Checkpoint suppressor 1-like)
- ci (cubitus interruptus)
- da (daughterless)
- Dif (Dorsal-related immunity factor)
- dl (dorsal)
- dmrt11E (doublesex-Mab related 11E)
- dmrt93B (doublesex-Mab related 93B)
- dmrt99B (doublesex-Mab related 99B)
- dsx (doublesex)
- E2f1 (E2F transcription factor 1)
- EcR (Ecdysone receptor)
- Eip74EF (Ecdysone-induced protein 74EF)
- FoxK (Forkhead box K)
- foxo (forkhead box, sub-group O)
- ftz (fushi tarazu)
- ftz-f1 (ftz transcription factor 1)
- GATAd (GATAd)
- GATAe (GATAe)
- gcm2 (gcm2)
- grn (grain)
- gt (giant)
- Hand (hand)
- Hr38 (Hormone receptor-like in 38)
- kay (kayak)
- kn (knot)
- Mef2 (Myocyte enhancer factor 2)
- Mrtf (Myocardin-related transcription factor)
- Myb (Myb oncogene-like)
- nub (nubbin)
- oc (ocelliless)
- onecut (onecut)
- Paris (Parkin Interacting Substrate)
- pdm2 (POU domain protein 2)
- Pdp1 (PAR-domain protein 1)
- pnr (pannier)
- pnt (pointed)
- Pph13 (PvuII-PstI homology 13)
- Ptx1 (Ptx1)
- Rel (Relish)
- repo (reversed polarity)
- sage (salivary gland-expressed bHLH)
- sc (scute)
- sens (senseless)
- sim (single-minded)
- SREBP (Sterol regulatory element binding protein)
- srp (serpent)
- Sry-delta (Serendipity delta)
- Ssdp (Sequence-specific single-stranded DNA-binding protein)
- Stat92E (Signal-transducer and activator of transcription protein at 92E)
- Su(H) (Suppressor of Hairless)
- tgo (tango)
- trh (trachealess)
- Ubx (Ultrabithorax)
- usp (ultraspiracle)
- vis (vismay)
- vvl (ventral veins lacking)
